Organism: Mus musculus
Source: miEAA, NPInter mature

microRNAs (6):
mmu-miR-155-5p, mmu-miR-5127, mmu-miR-6339, mmu-miR-532-5p, mmu-miR-6386, mmu-miR-365-3p

microRNA set: NONMMUG016078
